# LTK (leukocyte receptor tyrosine kinase)

Organism: Homo sapiens
Source: PTMsigDB
Category: kinase substrate sites from in vitro kinase-to-phosphosite screens

Substrates and sites (70):
- EPHB3 (EPH receptor B3): Y608
- CDK6 (cyclin dependent kinase 6): Y24
- SH2D4A (SH2 domain containing 4A): Y131
- ERI1 (exoribonuclease 1): Y66
- TLN1 (talin 1): Y127
- UPF3B (UPF3B regulator of nonsense mediated mRNA decay): Y117
- GARS1 (glycyl-tRNA synthetase 1): Y453
- EML4 (EMAP like 4): Y226
- HDLBP (high density lipoprotein binding protein): Y358
- NELFE (negative elongation factor complex member E): Y367
- YTHDF2 (YTH N6-methyladenosine RNA binding protein F2): Y37
- DBN1 (drebrin 1): Y163
- EPB41L2 (erythrocyte membrane protein band 4.1 like 2): Y623
- CLTC (clathrin heavy chain): Y1477
- HNRNPM (heterogeneous nuclear ribonucleoprotein M): Y64
- ATP2B1 (ATPase plasma membrane Ca2+ transporting 1): Y1093
- MATR3 (matrin 3): Y250
- PSMB5 (proteasome 20S subunit beta 5): Y117
- TBL1XR1 (TBL1X/Y related 1): Y446
- SPTBN1 (spectrin beta, non-erythrocytic 1): Y493
- ARHGEF10 (Rho guanine nucleotide exchange factor 10): Y1244
- ATIC (5-aminoimidazole-4-carboxamide ribonucleotide formyltransferase/IMP cyclohydrolase): Y289; Y292
- IRS2 (insulin receptor substrate 2): Y632
- NFKB1 (nuclear factor kappa B subunit 1): Y60
- PABPC1 (poly(A) binding protein cytoplasmic 1): Y291; Y297
- ACP1 (acid phosphatase 1): Y143
- FLNB (filamin B): Y1407
- PDXK (pyridoxal kinase): Y6
- TRIP6 (thyroid hormone receptor interactor 6): Y123
- RAB7A (RAB7A, member RAS oncogene family): Y183
- DSP (desmoplakin): Y56
- CTNND1 (catenin delta 1): Y334; Y335
- TXNL4B (thioredoxin like 4B): Y146
- TJP1 (tight junction protein 1): Y669
- TXNRD1 (thioredoxin reductase 1): Y277
- ACLY (ATP citrate lyase): Y682
- ECD (ecdysoneless cell cycle regulator): Y405
- RPSA (ribosomal protein SA): Y156
- SMAP2 (small ArfGAP2): Y13
- PPP5C (protein phosphatase 5 catalytic subunit): Y119
- AIP (AHR interacting HSP90 co-chaperone): Y203
- WARS1 (tryptophanyl-tRNA synthetase 1): Y316
- CHERP (calcium homeostasis endoplasmic reticulum protein): Y903
- CSRP1 (cysteine and glycine rich protein 1): Y57
- EPHB4 (EPH receptor B4): Y590
- ELP3 (elongator acetyltransferase complex subunit 3): Y132
- PM20D2 (peptidase M20 domain containing 2): Y314
- NBN (nibrin): Y679
- CDK13 (cyclin dependent kinase 13): Y399
- ANXA2 (annexin A2): Y316
- GSR (glutathione-disulfide reductase): Y289
- INPPL1 (inositol polyphosphate phosphatase like 1): Y190; Y1135
- Q9UN81: Y52
- VIM (vimentin): Y53; Y61
- IPO8 (importin 8): Y598
- RPL18A (ribosomal protein L18a): Y63
- PARD3 (par-3 family cell polarity regulator): Y1043
- COPA (coat protein complex I subunit alpha): Y249; Y579
- DPYSL2 (dihydropyrimidinase like 2): Y499
- DYNC1LI2 (dynein cytoplasmic 1 light intermediate chain 2): Y107
- PPP1R2 (protein phosphatase 1 regulatory inhibitor subunit 2): Y148
- CSNK2A2 (casein kinase 2 alpha 2): Y13
- RBM4 (RNA binding motif protein 4): Y37
- LPP (LIM domain containing preferred translocation partner in lipoma): Y317
- POLR2B (RNA polymerase II subunit B): Y845
- KPNA4 (karyopherin subunit alpha 4): Y474
- PSMC1 (proteasome 26S subunit, ATPase 1): Y439
- DLG1 (discs large MAGUK scaffold protein 1): Y709
- TKT (transketolase): Y4
- LDHB (lactate dehydrogenase B): Y240
